Organism: Rattus norvegicus
Source: miEAA, miRBase Seed family mature

microRNAs (1):
- rno-miR-1188-5p

microRNA set: GGUGUGA
